Organism: Danio rerio
Source: FishEnrichr library Phenotype GeneRIF
Set type: genes linked to the term through PubMed papers that mention both

Genes (19):
mustn1a, pax9, fgf8a, fgf3, prdm16, prdm5, has2, tbx15, disp1, fgf10a, mecom, shha, tbx18, smad5, mustn1b, tgfb2, sox9a, uxs1, satb2

Gene set: neurocranium
